Organism: Homo sapiens
Source: TransmiR v3, ChIP-seq

Level 1: binding at a predicted promoter (349):
hsa-let-7e hsa-let-7f-2 hsa-mir-101-2 hsa-mir-10394 hsa-mir-10395 hsa-mir-10397 hsa-mir-10398 hsa-mir-10399 hsa-mir-103a-2 hsa-mir-10523 hsa-mir-106b hsa-mir-10a hsa-mir-11181 hsa-mir-1181 hsa-mir-1200 hsa-mir-12114 hsa-mir-12116 hsa-mir-12119 hsa-mir-12121 hsa-mir-12122 hsa-mir-12127 hsa-mir-12130 hsa-mir-12132 hsa-mir-12133 hsa-mir-12136
hsa-mir-1227 hsa-mir-1228 hsa-mir-1229 hsa-mir-1231 hsa-mir-1233-1 hsa-mir-1233-2 hsa-mir-1234 hsa-mir-1243 hsa-mir-1244-1 hsa-mir-1247 hsa-mir-1248 hsa-mir-125a hsa-mir-1267 hsa-mir-1271 hsa-mir-1273h hsa-mir-1276 hsa-mir-1284 hsa-mir-1285-2 hsa-mir-1289-2 hsa-mir-1290 hsa-mir-1292 hsa-mir-1293 hsa-mir-1294 hsa-mir-1301 hsa-mir-1302-10
hsa-mir-1302-2 hsa-mir-1302-3 hsa-mir-1302-9 hsa-mir-1305 hsa-mir-1306 hsa-mir-135b hsa-mir-138-1 hsa-mir-140 hsa-mir-141 hsa-mir-1469 hsa-mir-146b hsa-mir-1470 hsa-mir-150 hsa-mir-151a hsa-mir-153-1 hsa-mir-1537 hsa-mir-15a hsa-mir-16-1 hsa-mir-181c hsa-mir-181d hsa-mir-1843 hsa-mir-185 hsa-mir-1908 hsa-mir-190a hsa-mir-190b
hsa-mir-1913 hsa-mir-197 hsa-mir-200c hsa-mir-23a hsa-mir-23b hsa-mir-24-1 hsa-mir-24-2 hsa-mir-2467 hsa-mir-25 hsa-mir-2682 hsa-mir-26a-1 hsa-mir-26a-2 hsa-mir-26b hsa-mir-27a hsa-mir-27b hsa-mir-2861 hsa-mir-301a hsa-mir-3085 hsa-mir-30b hsa-mir-30d hsa-mir-3116-1 hsa-mir-3120 hsa-mir-3125 hsa-mir-3126 hsa-mir-3132
hsa-mir-3134 hsa-mir-3139 hsa-mir-3150a hsa-mir-3158-1 hsa-mir-3166 hsa-mir-3173 hsa-mir-3176 hsa-mir-3178 hsa-mir-3183 hsa-mir-3185 hsa-mir-3193 hsa-mir-3194 hsa-mir-3202-1 hsa-mir-326 hsa-mir-330 hsa-mir-339 hsa-mir-342 hsa-mir-3609 hsa-mir-3613 hsa-mir-3616 hsa-mir-3618 hsa-mir-3622a hsa-mir-3650 hsa-mir-3652 hsa-mir-3678
hsa-mir-3680-2 hsa-mir-3692 hsa-mir-375 hsa-mir-3908 hsa-mir-3909 hsa-mir-3913-1 hsa-mir-3913-2 hsa-mir-3919 hsa-mir-3940 hsa-mir-3941 hsa-mir-3943 hsa-mir-3960 hsa-mir-422a hsa-mir-423 hsa-mir-4267 hsa-mir-4285 hsa-mir-4296 hsa-mir-4301 hsa-mir-4306 hsa-mir-4322 hsa-mir-4323 hsa-mir-4434 hsa-mir-4440 hsa-mir-4441 hsa-mir-4442
hsa-mir-4464 hsa-mir-4465 hsa-mir-4486 hsa-mir-449a hsa-mir-449b hsa-mir-449c hsa-mir-4503 hsa-mir-4513 hsa-mir-4520-2 hsa-mir-4522 hsa-mir-4525 hsa-mir-4530 hsa-mir-454 hsa-mir-455 hsa-mir-4633 hsa-mir-4634 hsa-mir-4638 hsa-mir-4657 hsa-mir-4665 hsa-mir-4666a hsa-mir-4672 hsa-mir-4673 hsa-mir-4674 hsa-mir-4676 hsa-mir-4678
hsa-mir-4683 hsa-mir-4684 hsa-mir-4691 hsa-mir-4695 hsa-mir-4706 hsa-mir-4709 hsa-mir-4710 hsa-mir-4724 hsa-mir-4726 hsa-mir-4729 hsa-mir-4734 hsa-mir-4737 hsa-mir-4739 hsa-mir-4741 hsa-mir-4748 hsa-mir-4750 hsa-mir-4751 hsa-mir-4753 hsa-mir-4754 hsa-mir-4757 hsa-mir-4793 hsa-mir-4794 hsa-mir-4795 hsa-mir-4796 hsa-mir-4800
hsa-mir-4804 hsa-mir-486-1 hsa-mir-489 hsa-mir-492 hsa-mir-4999 hsa-mir-5002 hsa-mir-5004 hsa-mir-5008 hsa-mir-5087 hsa-mir-5088 hsa-mir-5093 hsa-mir-5188 hsa-mir-5192 hsa-mir-548aa-2 hsa-mir-548ar hsa-mir-548bb hsa-mir-548c hsa-mir-548f-3 hsa-mir-548s hsa-mir-548v hsa-mir-550a-2 hsa-mir-550b-1 hsa-mir-550b-2 hsa-mir-551a hsa-mir-551b
hsa-mir-5572 hsa-mir-558 hsa-mir-5580 hsa-mir-5587 hsa-mir-559 hsa-mir-563 hsa-mir-564 hsa-mir-568 hsa-mir-5684 hsa-mir-5692c-2 hsa-mir-5703 hsa-mir-5704 hsa-mir-576 hsa-mir-577 hsa-mir-582 hsa-mir-586 hsa-mir-591 hsa-mir-592 hsa-mir-597 hsa-mir-600 hsa-mir-601 hsa-mir-603 hsa-mir-604 hsa-mir-605 hsa-mir-607
hsa-mir-6073 hsa-mir-6077 hsa-mir-6079 hsa-mir-6081 hsa-mir-6083 hsa-mir-6090 hsa-mir-612 hsa-mir-6131 hsa-mir-615 hsa-mir-620 hsa-mir-624 hsa-mir-625 hsa-mir-626 hsa-mir-629 hsa-mir-635 hsa-mir-638 hsa-mir-639 hsa-mir-648 hsa-mir-6508 hsa-mir-6515 hsa-mir-6529 hsa-mir-653 hsa-mir-658 hsa-mir-661 hsa-mir-6716
hsa-mir-6720 hsa-mir-6731 hsa-mir-6736 hsa-mir-6737 hsa-mir-6740 hsa-mir-6742 hsa-mir-6743 hsa-mir-6746 hsa-mir-6753 hsa-mir-6757 hsa-mir-676 hsa-mir-6760 hsa-mir-6762 hsa-mir-6763 hsa-mir-6767 hsa-mir-6780a hsa-mir-6789 hsa-mir-6791 hsa-mir-6793 hsa-mir-6794 hsa-mir-6795 hsa-mir-6796 hsa-mir-6798 hsa-mir-6799 hsa-mir-6801
hsa-mir-6805 hsa-mir-6807 hsa-mir-6808 hsa-mir-6810 hsa-mir-6841 hsa-mir-6844 hsa-mir-6849 hsa-mir-6859-2 hsa-mir-6864 hsa-mir-6865 hsa-mir-6871 hsa-mir-6880 hsa-mir-6881 hsa-mir-6889 hsa-mir-6892 hsa-mir-7-3 hsa-mir-7109 hsa-mir-7113 hsa-mir-7150 hsa-mir-7152 hsa-mir-7160 hsa-mir-7161 hsa-mir-718 hsa-mir-744 hsa-mir-760
hsa-mir-765 hsa-mir-7855 hsa-mir-8057 hsa-mir-8064 hsa-mir-8065 hsa-mir-8075 hsa-mir-8076 hsa-mir-8082 hsa-mir-8086 hsa-mir-8087 hsa-mir-9-2 hsa-mir-921 hsa-mir-92b hsa-mir-93 hsa-mir-935 hsa-mir-938 hsa-mir-939 hsa-mir-95 hsa-mir-98 hsa-mir-9851 hsa-mir-9898 hsa-mir-9899 hsa-mir-9986 hsa-mir-99b

Level 2: binding at a promoter supported by high-throughput data (317):
hsa-mir-3677, hsa-mir-4458, hsa-mir-6745, hsa-mir-4698, hsa-mir-6812, hsa-mir-1236, hsa-mir-7107, hsa-mir-129-1, hsa-mir-1289-1, hsa-mir-499a, hsa-mir-6505, hsa-mir-6884, hsa-mir-3140, hsa-mir-6800, hsa-mir-548k, hsa-mir-4512, hsa-mir-4295, hsa-mir-6862-2, hsa-mir-4658, hsa-mir-4517, hsa-mir-548al, hsa-mir-6824, hsa-mir-6837, hsa-mir-320a, hsa-mir-4761,
hsa-mir-4646, hsa-mir-4744, hsa-mir-378a, hsa-mir-1307, hsa-mir-6861, hsa-mir-4728, hsa-let-7i, hsa-mir-3135a, hsa-mir-4764, hsa-mir-548l, hsa-mir-4730, hsa-mir-503, hsa-mir-4677, hsa-mir-4317, hsa-mir-943, hsa-mir-885, hsa-mir-1273d, hsa-mir-588, hsa-mir-647, hsa-mir-124-1, hsa-mir-182, hsa-mir-3200, hsa-mir-4688, hsa-mir-548e, hsa-mir-590,
hsa-mir-2110, hsa-mir-6761, hsa-mir-6820, hsa-mir-7156, hsa-mir-3662, hsa-mir-628, hsa-mir-1915, hsa-mir-1199, hsa-mir-644a, hsa-mir-424, hsa-mir-4777, hsa-mir-583, hsa-mir-4651, hsa-mir-16-2, hsa-mir-4762, hsa-mir-2909, hsa-mir-3136, hsa-mir-4641, hsa-mir-4534, hsa-mir-4315-2, hsa-mir-4803, hsa-mir-7974, hsa-mir-548h-3, hsa-mir-6822, hsa-mir-1253,
hsa-mir-6501, hsa-mir-548ac, hsa-mir-1237, hsa-mir-4251, hsa-mir-4504, hsa-mir-6826, hsa-mir-632, hsa-mir-3942, hsa-mir-4258, hsa-mir-6832, hsa-mir-589, hsa-mir-1291, hsa-mir-5697, hsa-mir-6857, hsa-mir-7106, hsa-mir-8063, hsa-mir-6882, hsa-mir-6862-1, hsa-mir-580, hsa-mir-181b-1, hsa-mir-6879, hsa-mir-6785, hsa-mir-5706, hsa-mir-1180, hsa-mir-4738,
hsa-mir-1343, hsa-mir-6741, hsa-mir-1182, hsa-mir-96, hsa-mir-6084, hsa-mir-3614, hsa-mir-4687, hsa-mir-4470, hsa-mir-3115, hsa-mir-3917, hsa-mir-3655, hsa-mir-1285-1, hsa-mir-4644, hsa-mir-5687, hsa-mir-6733, hsa-mir-6866, hsa-mir-4721, hsa-mir-4779, hsa-mir-450a-2, hsa-mir-4707, hsa-mir-4639, hsa-mir-3177, hsa-mir-6877, hsa-mir-1273g, hsa-mir-7157,
hsa-mir-4511, hsa-mir-6774, hsa-mir-554, hsa-mir-1296, hsa-mir-7110, hsa-mir-3121, hsa-mir-555, hsa-mir-548p, hsa-mir-1255b-2, hsa-mir-7706, hsa-mir-5787, hsa-mir-3163, hsa-mir-5588, hsa-mir-1909, hsa-mir-5191, hsa-mir-4782, hsa-mir-6075, hsa-mir-4427, hsa-mir-3165, hsa-mir-6739, hsa-mir-3155a, hsa-mir-450b, hsa-mir-4749, hsa-mir-450a-1, hsa-mir-7704,
hsa-mir-614, hsa-mir-1179, hsa-mir-6786, hsa-mir-22, hsa-mir-4315-1, hsa-mir-6783, hsa-mir-6778, hsa-mir-3146, hsa-mir-6856, hsa-mir-630, hsa-mir-1539, hsa-mir-4499, hsa-mir-5089, hsa-mir-361, hsa-mir-6834, hsa-mir-6859-1, hsa-mir-2276, hsa-mir-5585, hsa-mir-5582, hsa-mir-3657, hsa-mir-6125, hsa-mir-4786, hsa-mir-5095, hsa-mir-320e, hsa-mir-3605,
hsa-mir-6875, hsa-mir-4742, hsa-mir-6806, hsa-mir-320b-2, hsa-mir-2278, hsa-mir-6516, hsa-mir-3198-2, hsa-mir-4263, hsa-mir-6895, hsa-mir-5187, hsa-mir-4453, hsa-mir-4781, hsa-mir-6758, hsa-mir-9-3, hsa-mir-575, hsa-mir-6873, hsa-mir-5001, hsa-mir-183, hsa-mir-1278, hsa-mir-6790, hsa-mir-6779, hsa-mir-1224, hsa-mir-940, hsa-mir-3157, hsa-mir-30a,
hsa-mir-3671, hsa-mir-671, hsa-mir-6855, hsa-mir-1273f, hsa-mir-7844, hsa-mir-2277, hsa-mir-3936, hsa-mir-4766, hsa-mir-6738, hsa-mir-148b, hsa-mir-7114, hsa-mir-1226, hsa-mir-1258, hsa-mir-5682, hsa-mir-1238, hsa-mir-6729, hsa-mir-4438, hsa-mir-191, hsa-mir-3130-2, hsa-mir-5009, hsa-mir-7111, hsa-mir-3137, hsa-mir-6883, hsa-mir-942, hsa-mir-4423,
hsa-mir-762, hsa-mir-4435-2, hsa-mir-3192, hsa-mir-33a, hsa-mir-593, hsa-mir-1254-1, hsa-mir-6768, hsa-mir-4745, hsa-mir-1914, hsa-mir-4671, hsa-mir-643, hsa-mir-562, hsa-mir-6719, hsa-mir-6827, hsa-mir-659, hsa-mir-15b, hsa-mir-7-2, hsa-mir-3654, hsa-mir-6780b, hsa-mir-553, hsa-mir-101-1, hsa-mir-6878, hsa-mir-7851, hsa-mir-544b, hsa-mir-3666,
hsa-mir-6802, hsa-mir-7641-2, hsa-mir-4422, hsa-mir-4482, hsa-mir-425, hsa-mir-6840, hsa-mir-3653, hsa-mir-3912, hsa-mir-4467, hsa-mir-5094, hsa-mir-611, hsa-mir-548t, hsa-mir-3122, hsa-mir-4424, hsa-mir-6885, hsa-mir-378j, hsa-mir-6132, hsa-mir-6831, hsa-mir-877, hsa-mir-5090, hsa-mir-186, hsa-mir-4446, hsa-mir-6752, hsa-mir-609, hsa-mir-3607,
hsa-mir-542, hsa-mir-6070, hsa-mir-103a-1, hsa-mir-6732, hsa-mir-6854, hsa-mir-922, hsa-mir-6781, hsa-mir-4485, hsa-mir-6727, hsa-mir-4701, hsa-mir-3656, hsa-mir-3651, hsa-mir-579, hsa-mir-6894, hsa-mir-7856, hsa-mir-5581, hsa-mir-4515, hsa-mir-6784, hsa-mir-6769a, hsa-mir-1268b, hsa-mir-6735, hsa-mir-4771-2, hsa-mir-6772, hsa-mir-6804, hsa-mir-6803,
hsa-mir-6797, hsa-mir-5584, hsa-mir-4802, hsa-mir-3939, hsa-mir-3691, hsa-mir-1302-11, hsa-mir-548am, hsa-mir-4727, hsa-mir-30c-2, hsa-mir-3611, hsa-mir-567, hsa-mir-6859-3, hsa-mir-933, hsa-mir-3160-1, hsa-mir-4469, hsa-mir-874, hsa-mir-181a-1

Transcription factor: ZNF335 (zinc finger protein 335)
